# negative regulation of immunological synapse formation

Organism: Mus musculus
Source: Gene Ontology annotations
Aspect: biological process
Evidence codes: IMP mutant phenotype

Any process that stops, prevents or reduces the frequency, rate or extent of immunological synapse formation.

Genes annotated directly (2):
- Lgals3 (lectin, galactose binding, soluble 3): involved in, IMP PMID:19706535
- Havcr2 (hepatitis A virus cellular receptor 2): involved in, IMP PMID:24337741

Identifier: GO:2000521
Synonyms: negative regulation of formation of immunological synapse
Parent terms: is a negative regulation of lymphocyte activation; is a regulation of immunological synapse formation
Regulates: negatively regulates immunological synapse formation
